mevalonate kinase activity
Caenorhabditis elegans, Gene Ontology annotations

Catalysis of the reaction: (R)-mevalonate + ATP = (R)-5-phosphomevalonate + ADP + 2 H+.

Identifier: GO:0004496
Parent terms: is a kinase activity; is a phosphotransferase activity, alcohol group as acceptor
Aspect: molecular function
Evidence codes: IBA biological aspect of ancestor; IEA electronic annotation

Genes annotated directly (1):
- mvk-1 (GHMP kinase C-terminal domain-containing protein): enables, IEA; IBA
